Organism: Danio rerio
Source: Gene Ontology annotations
Aspect: molecular function
Evidence codes: IBA biological aspect of ancestor; IEA electronic annotation

Genes annotated directly (3):
- pde9aa: enables, IEA
- pde1ca: enables, IEA
- pde9ab: enables, IEA

Genes annotated directly: enables, IBA (5):
pde4bb, pde6a, pde3a, pde8b, pde4a

Genes annotated directly: enables, IEA; IBA (5):
pde11a, pde11al, pde5ab, pde9ac, si:dkey-219c10.4

GO term: 3',5'-cyclic-GMP phosphodiesterase activity
Catalysis of the reaction: 3',5'-cyclic GMP + H2O = GMP + H+.
Identifier: GO:0047555
Synonyms: 3',5' cyclic-GMP phosphodiesterase activity; cGMP phosphodiesterase activity; cGMP-specific phosphodiesterase activity; cyclic GMP phosphodiesterase activity; guanosine cyclic 3',5'-phosphate phosphodiesterase activity
Parent terms: is a 3',5'-cyclic-nucleotide phosphodiesterase activity
